Organism: Saccharomyces cerevisiae
Source: YeastEnrichr library GO Molecular Function 2018
Set type: genes annotated to a Gene Ontology molecular function

Genes (9):
- CDC28 (cyclin-dependent serine/threonine-protein kinase CDC28)
- PHO85 (cyclin-dependent serine/threonine-protein kinase PHO85)
- KIN28 (TFIIH complex serine/threonine-protein kinase subunit KIN28)
- CAK1 (cyclin-dependent protein kinase-activating kinase CAK1)
- CTK1 (cyclin-dependent serine/threonine protein kinase CTK1)
- KDX1 (putative protein kinase KDX1)
- SGV1 (cyclin-dependent serine/threonine protein kinase SGV1)
- YGK3 (serine/threonine protein kinase YGK3)
- SSN3 (cyclin-dependent serine/threonine protein kinase SSN3)

Gene set: cyclin-dependent protein serine/threonine kinase activity (GO:0004693)
